Relations of Homo sapiens SERPINB3 in MSigDB transcription factor motif sets, through Pathway Commons

SERPINB3 has its expression controlled by RFX1.